# agammaglobulinemia 8B

Organism: Xenopus laevis
Source: Alliance of Genome Resources disease annotations
Evidence codes: IEA electronic annotation

An agammaglobulinemia that is characterized by onset of recurrent infections in early childhood and that has material basis in homozygous loss-of-function mutation in the TCF3 gene on chromosome 19p13.

Associated genes (2):
- tcf3.L (transcription factor 3 L homeolog): implicated via orthology, IEA based on TCF3 (Hsa)
- tcf3.S (transcription factor 3 S homeolog): implicated via orthology, IEA based on TCF3 (Hsa)

Identifier: DOID:0081143
Synonyms: agammaglobulinemia 8B, autosomal recessive; agammaglobulinemia, autosomal recessive, due to TCF3 defect; AGM8B
Parent terms: is a autosomal recessive disease; is a Agammaglobulinemia 8
